Dmel\CG9948 (uncharacterized protein)
Drosophila melanogaster, TFLink, small- and large-scale evidence

Targets (23):
alc CG18428 CG18428-RA CG18549 CG32115 CG42389-RG CG43389 CG44286 CG8788 cnk dati eIF4EHP Hex-A HmgZ Hr78 l(2)k01209 Mhcl MRP mtgo pdgy ph-p Pih1D1 spi
